Organism: Homo sapiens
Source: Harmonizome dataset DISEASES Text-mining Gene-Disease Association Evidence Scores
Set type: disease
Association: gene-disease associations from automated text-mining of biomedical literature
Measurement: association by text-mining

Genes (8):
FBLN5, NDUFS2, IGLV2-8, IDS, FBN1, PRRC2A, PIK3C2A, TGFB1

Gene set: tricuspid valve prolapse
